Organism: Saccharomyces cerevisiae S288C
Source: Gene Ontology annotations
Aspect: molecular function
Evidence codes: IDA direct assay; IEA electronic annotation; IMP mutant phenotype

Genes annotated directly (2):
- MNL1 (alpha-1,2-mannosidase MNL1): enables, IMP PMID:11375935
- EMP46 (Emp46p): enables, IDA PMID:16439369

Genes annotated directly: enables, IEA (7):
- ROT2 (glucan 1,3-alpha-glucosidase ROT2)
- YNR071C (aldose 1-epimerase superfamily protein)
- YHR210C (aldose 1-epimerase superfamily protein)
- AMS1 (alpha-mannosidase)
- ATH1 (alpha,alpha-trehalase ATH1)
- GAL10 (bifunctional UDP-glucose 4-epimerase/aldose 1-epimerase)
- YMR099C (glucose-6-phosphate 1-epimerase)

Further genes annotated to more specific terms (24):
- ATG45 (Atg45p)
- EMI2 (putative glucokinase)
- EMP47 (Emp47p)
- FLO1 (flocculin FLO1)
- FLO10 (Flo10p)
- FLO5 (flocculin FLO5)
- FLO9 (flocculin FLO9)
- GAC1 (protein phosphatase regulator GAC1)
- GIP2 (Gip2p)
- GLK1 (glucokinase)
- GPR1 (Gpr1p)
- GSY2 (glycogen (starch) synthase GSY2)
- HXK1 (hexokinase 1)
- HXK2 (hexokinase 2)
- NGK1 (hexokinase)
- PEP4 (proteinase A)
- PGI1 (glucose-6-phosphate isomerase)
- PIG1 (protein phosphatase regulator PIG1)
- PIG2 (putative protein phosphatase regulator PIG2)
- RGT2 (glucose sensor)
- SNF3 (glucose sensor)
- TPA1 (oxidative DNA demethylase)
- UIP5 (Uip5p)
- YOS9 (Yos9p)

GO term: carbohydrate binding
Binding to a carbohydrate, which includes monosaccharides, oligosaccharides and polysaccharides as well as substances derived from monosaccharides by reduction of the carbonyl group (alditols), by oxidation of one or more hydroxy groups to afford the corresponding aldehydes, ketones, or carboxylic acids, or by replacement of one or more hydroxy group(s) by a hydrogen atom. Cyclitols are generally not regarded as carbohydrates.
Identifier: GO:0030246
Synonyms: sugar binding
Parent terms: is a binding
Child terms with annotated genes: polysaccharide binding (6); monosaccharide binding (17); oligosaccharide binding (2)
